Organism: Saccharomyces cerevisiae S288C
Source: Gene Ontology annotations
Aspect: biological process
Evidence codes: IEA electronic annotation; IGI genetic interaction; IMP mutant phenotype

Genes annotated directly (7):
- IST2 (Ist2p): involved in, IGI with SCS2 PMID:23237950; IGI with TCB3 PMID:23237950; IGI with TCB2 PMID:23237950; IGI with TCB1 PMID:23237950; 1 more
- SCS2 (phosphatidylinositol-binding protein SCS2): involved in, IGI with IST2 PMID:23237950; IGI with TCB3 PMID:23237950; IGI with TCB2 PMID:23237950; IGI with TCB1 PMID:23237950; 1 more
- SCS22 (phospholipid metabolism-regulating protein SCS22): involved in, IGI with IST2 PMID:23237950; IGI with SCS2 PMID:23237950; IGI with TCB3 PMID:23237950; IGI with TCB2 PMID:23237950; 1 more
- TCB1 (tricalbin): involved in, IGI with IST2 PMID:23237950; IGI with SCS2 PMID:23237950; IGI with TCB3 PMID:23237950; IGI with TCB2 PMID:23237950; 2 more
- TCB2 (tricalbin): involved in, IGI with IST2 PMID:23237950; IGI with SCS2 PMID:23237950; IGI with TCB3 PMID:23237950; IGI with TCB1 PMID:23237950; 2 more
- TCB3 (Tcb3p): involved in, IGI with IST2 PMID:23237950; IGI with SCS2 PMID:23237950; IGI with TCB2 PMID:23237950; IGI with TCB1 PMID:23237950; 1 more
- VPS74 (Vps74p): involved in, IMP PMID:22553352

GO term: regulation of phosphatidylinositol dephosphorylation
Any process that modulates the frequency, rate or extent of the chemical reaction involving the removal of one or more phosphate groups from a phosphatidylinositol.
Identifier: GO:0060304
Synonyms: regulation of phosphoinositide dephosphorylation
Parent terms: is a regulation of dephosphorylation; is a regulation of macromolecule metabolic process; is a regulation of phospholipid metabolic process
Regulates: regulates phosphatidylinositol dephosphorylation
